Set: PMC8345162-cancers-13-03819.nxml--DDR Proteins DDR1
Species: Homo sapiens
Database: Enrichr library Rummagene kinases
Study: PMC8345162
Set type: gene sets mined from supplementary tables of open-access papers
Resource: https://rummagene.com/

Genes (18):
- ATM (ATM serine/threonine kinase)
- ATR (ATR checkpoint kinase)
- BLM (BLM RecQ like helicase)
- BRCA1 (BRCA1 DNA repair associated)
- BRCA2 (BRCA2 DNA repair associated)
- CHEK2 (checkpoint kinase 2)
- ERCC1 (ERCC excision repair 1, endonuclease non-catalytic subunit)
- MGMT (O-6-methylguanine-DNA methyltransferase)
- MLH1 (mutL homolog 1)
- MRE11 (MRE11 double strand break repair nuclease)
- OGG1 (8-oxoguanine DNA glycosylase)
- PARP1 (poly(ADP-ribose) polymerase 1)
- PTEN (phosphatase and tensin homolog)
- RAD50 (RAD50 double strand break repair protein)
- RAD51D (RAD51 paralog D)
- TP53 (tumor protein p53)
- WRN (WRN RecQ like helicase)
- XRCC1 (X-ray repair cross complementing 1)
